ferrous iron binding
Candida dubliniensis CD36, Gene Ontology annotations

Binding to a ferrous iron ion, Fe(II).

Identifier: GO:0008198
Parent terms: is a iron ion binding
Aspect: molecular function
Evidence codes: IEA electronic annotation

Genes annotated directly (1):
- CD36_71010 (uncharacterized protein): enables, IEA
